ribose phosphate biosynthetic process
Candida albicans SC5314, Gene Ontology annotations

The chemical reactions and pathways resulting in the formation of ribose phosphate, any phosphorylated ribose sugar.

Identifier: GO:0046390
Synonyms: ribose phosphate anabolism; ribose phosphate biosynthesis; ribose phosphate formation; ribose phosphate synthesis
Parent terms: is a ribose phosphate metabolic process; is a organophosphate biosynthetic process; is a carbohydrate derivative biosynthetic process
Child terms with annotated genes: 5-phosphoribose 1-diphosphate biosynthetic process (4); ribonucleotide biosynthetic process (41)
Aspect: biological process
Evidence codes: IBA biological aspect of ancestor

Genes annotated directly (2):
- CAALFM_C207420WA (sedoheptulose-bisphosphatase): involved in, IBA
- CAALFM_C207790CA (uncharacterized protein): involved in, IBA

Further genes annotated to more specific terms (45):
- ADE1 (phosphoribosylaminoimidazolesuccinocarboxamide synthase)
- ADE12 (adenylosuccinate synthase)
- ADE13 (adenylosuccinase)
- ADE17 (bifunctional phosphoribosylaminoimidazolecarboxamide formyltransferase/IMP cyclohydrolase)
- ADE2 (phosphoribosylaminoimidazole carboxylase)
- ADE5,7 (bifunctional aminoimidazole ribotide synthase/glycinamide ribotide synthase)
- ADE6 (phosphoribosylformylglycinamidine synthase)
- ADE8 (phosphoribosylglycinamide formyltransferase)
- ADK1 (adenylate kinase)
- APT1 (adenine phosphoribosyltransferase)
- ATP1 (F1F0 ATP synthase subunit alpha)
- ATP14 (F1F0 ATP synthase subunit h)
- ATP16 (F1F0 ATP synthase subunit delta)
- ATP17 (F1F0 ATP synthase subunit f)
- ATP18 (F1F0 ATP synthase subunit i)
- ATP19 (F1F0 ATP synthase subunit k)
- ATP2 (F1F0 ATP synthase subunit beta)
- ATP20 (F1F0 ATP synthase subunit g)
- ATP3 (F1F0 ATP synthase subunit gamma)
- ATP4 (F1F0 ATP synthase subunit 4)
- ATP5 (F1F0 ATP synthase subunit 5)
- ATP6 (ATPase subunit 6)
- ATP7 (F1F0 ATP synthase subunit d)
- ATP8 (ATPase subunit 8)
- ATP9 (ATPase subunit 9)
- CAALFM_C203210WA (uncharacterized protein)
- CAALFM_C203360WA (AMP deaminase)
- CAALFM_C401820CA (ribose phosphate diphosphokinase subunit)
- CAALFM_C500260WA (ribose phosphate diphosphokinase subunit)
- CAALFM_C603130WA (uncharacterized protein)
- CAALFM_CR03740CA (riboflavin kinase)
- CYR1 (adenylate cyclase)
- FMP28
- GUA1 (GMP synthase (glutamine-hydrolyzing))
- HPT1 (hypoxanthine phosphoribosyltransferase)
- IMH3 (IMP dehydrogenase)
- PRS1 (ribose phosphate diphosphokinase subunit)
- PRS5 (ribose phosphate diphosphokinase subunit)
- QCR10
- STF2 (Stf2p)
- URA1 (dihydroorotate dehydrogenase)
- URA3 (orotidine-5'-phosphate decarboxylase)
- URA6 (bifunctional uridylate/adenylate kinase)
- URA7 (CTP synthase)
- YNK1 (nucleoside diphosphate kinase)
